Sp7 (Sp7 transcription factor 7)
Mus musculus, TFLink, small-scale evidence

Targets (18):
- Sp7 (Sp7 transcription factor 7): chromatin immunoprecipitation assay, inferred by curator [GTRD, TRRUST]; PMID 20816666, 29087512, 27924024
- Sgpp1 (sphingosine-1-phosphate phosphatase 1): inferred by curator [TRRUST]; PMID 24106268, 29087512
- Bglap (bone gamma carboxyglutamate protein): chromatin immunoprecipitation assay, inferred by curator [GTRD, TRRUST]; PMID 29087512, 27924024, 21820092
- Spp1 (secreted phosphoprotein 1): inferred by curator [TRRUST]; PMID 24106268, 29087512
- Col5a3 (collagen, type V, alpha 3): inferred by curator [TRRUST]; PMID 29087512, 20888414, 20206127; chromatin immunoprecipitation assay, inferred by curator [GTRD, TRRUST]; PMID 29087512, 27924024, 20888414, 20206127
- Dmp1 (dentin matrix protein 1): chromatin immunoprecipitation assay, inferred by curator [GTRD, TRRUST]; PMID 29087512, 23430263, 27924024
- Ifitm5 (interferon induced transmembrane protein 5): inferred by curator [TRRUST]; PMID 23530031, 29087512
- Ctnnb1 (catenin beta 1): chromatin immunoprecipitation assay, inferred by curator [GTRD, TRRUST]; PMID 27924024, 29087512, 18458345
- Ibsp (integrin binding sialoprotein): chromatin immunoprecipitation assay, inferred by curator [GTRD, TRRUST]; PMID 24106268, 29087512, 27924024
- Gja3 (gap junction protein, alpha 3): inferred by curator [TRRUST]; PMID 23376077, 29087512
- Col5a1 (collagen, type V, alpha 1): inferred by curator [TRRUST]; PMID 29087512, 20888414
- Dkk1 (dickkopf WNT signaling pathway inhibitor 1): inferred by curator [TRRUST]; PMID 29087512, 22459449, 18458345
- Dspp (dentin sialophosphoprotein): inferred by curator [TRRUST]; PMID 29087512, 23430263, 19783797
- Dmtf1 (cyclin D binding myb like transcription factor 1): inferred by curator [TRRUST]; PMID 29087512, 23430263
- Bglap2 (bone gamma-carboxyglutamate protein 2): chromatin immunoprecipitation assay, inferred by curator [GTRD, TRRUST]; PMID 24106268, 29087512, 27924024, 21820092
- Satb2 (special AT-rich sequence binding protein 2): chromatin immunoprecipitation assay, inferred by curator [GTRD, TRRUST]; PMID 21828043, 29087512, 27924024
- Sost (sclerostin): inferred by curator [TRRUST]; PMID 20816666, 29087512
- Vegfa (vascular endothelial growth factor A): chromatin immunoprecipitation assay, inferred by curator [GTRD, TRRUST]; PMID 22750006, 29087512, 27924024
